Gene list: PMC7672319-mmc2.xlsx-Stemness MSigDB62sel gmx-KORKOLA EMBRYONAL CARCINOMA UP
Species: Homo sapiens
Database: Enrichr library Rummagene signatures
Study: PMC7672319
Set type: gene sets mined from supplementary tables of open-access papers
Resource: https://rummagene.com/

Labelled up (45):
- ENO2 (enolase 2)
- AK4 (adenylate kinase 4)
- PHC1 (polyhomeotic homolog 1)
- NDUFA9 (NADH:ubiquinone oxidoreductase subunit A9)
- YARS2 (tyrosyl-tRNA synthetase 2)
- MAGOHB (mago homolog B, exon junction complex subunit)
- DERA (deoxyribose-phosphate aldolase)
- SLC2A14 (solute carrier family 2 member 14)
- SINHCAF (SIN3-HDAC complex associated factor)
- PLBD1 (phospholipase B domain containing 1)
- PHB2 (prohibitin 2)
- WNT5B (Wnt family member 5B)
- DPPA3 (developmental pluripotency associated 3)
- RECQL (RecQ like helicase)
- TEAD4 (TEA domain transcription factor 4)
- NOP2 (NOP2 nucleolar protein)
- CCND2 (cyclin D2)
- NANOG (Nanog homeobox)
- GAPDH (glyceraldehyde-3-phosphate dehydrogenase)
- GPRC5A (G protein-coupled receptor class C group 5 member A)
- TPI1 (triosephosphate isomerase 1)
- PTPN6 (protein tyrosine phosphatase non-receptor type 6)
- LDHB (lactate dehydrogenase B)
- NANOGP8 (Nanog homeobox retrogene P8)
- ETV6 (ETS variant transcription factor 6)
- KRAS (KRas proto-oncogene, GTPase)
- SLC2A3 (solute carrier family 2 member 3)
- AK4P3 (adenylate kinase 4 pseudogene 3)
- CLEC7A (C-type lectin domain containing 7A)
- GABARAPL3 (GABA type A receptor associated protein like 3 (pseudogene))
- DDX47 (DEAD-box helicase 47)
- TNFRSF1A (TNF receptor superfamily member 1A)
- GABARAPL1 (GABA type A receptor associated protein like 1)
- RAD51AP1 (RAD51 associated protein 1)
- ARHGDIB (Rho GDP dissociation inhibitor beta)
- CD9 (CD9 molecule)
- BCAT1 (branched chain amino acid transaminase 1)
- LRP6 (LDL receptor related protein 6)
- SPSB2 (splA/ryanodine receptor domain and SOCS box containing 2)
- EMG1 (EMG1 N1-specific pseudouridine methyltransferase)
- KLRD1 (killer cell lectin like receptor D1)
- NANOGP1 (Nanog homeobox pseudogene 1)
- RESF1 (retroelement silencing factor 1)
- GOLT1B (golgi transport 1B)
- GDF3 (growth differentiation factor 3)
